Pathway: Mitochondrial ABC transporters
Species: Rattus norvegicus
Database: Reactome, Enrichment Map gene sets
Identifier: 10185365
Note: members projected from human orthologs

Genes (3):
- Abcb7 (ATP binding cassette subfamily B member 7)
- Abcb8 (ATP binding cassette subfamily B member 8)
- Abcb6 (ATP binding cassette subfamily B member 6)
